GNF-7
Homo sapiens, Probes & Drugs

Targets (8):
- BCR (BCR activator of RhoGEF and GTPase): biochemical pActivity 8.9; cellular pActivity 7.85
- TNK2 (tyrosine kinase non receptor 2): biochemical pActivity 7.6
- MAP4K2 (mitogen-activated protein kinase kinase kinase kinase 2): biochemical pActivity 8.1
- RIPK3 (receptor interacting serine/threonine kinase 3): biochemical pActivity 7.72
- ETV6 (ETS variant transcription factor 6): cellular pActivity 8.3
- RIPK1 (receptor interacting serine/threonine kinase 1): biochemical pActivity 7.48; cellular pActivity 7.72
- ABL1 (ABL proto-oncogene 1, non-receptor tyrosine kinase): biochemical pActivity 8.9; cellular pActivity 7.85
- BMX (BMX non-receptor tyrosine kinase): biochemical pActivity 8.1
